GO0043086 negative regulation of catalytic activity
Homo sapiens, miEAA, miRWalk GO mature

microRNAs (42):
- hsa-miR-17-5p
- hsa-miR-193b-3p
- hsa-miR-192-5p
- hsa-miR-24-3p
- hsa-miR-125b-5p
- hsa-miR-10a-5p
- hsa-miR-615-3p
- hsa-miR-186-5p
- hsa-miR-7-5p
- hsa-miR-1-3p
- hsa-miR-129-5p
- hsa-miR-484
- hsa-miR-760
- hsa-miR-181a-5p
- hsa-miR-195-5p
- hsa-miR-30c-5p
- hsa-miR-335-5p
- hsa-miR-215-5p
- hsa-miR-100-5p
- hsa-miR-877-3p
- hsa-miR-93-3p
- hsa-miR-1296-5p
- hsa-miR-23b-3p
- hsa-miR-425-5p
- hsa-miR-92a-3p
- hsa-miR-155-5p
- hsa-miR-16-5p
- hsa-miR-96-5p
- hsa-miR-34b-3p
- hsa-miR-124-3p
- hsa-miR-30b-5p
- hsa-miR-34a-5p
- hsa-miR-326
- hsa-miR-149-5p
- hsa-miR-34c-5p
- hsa-miR-30a-5p
- hsa-miR-144-3p
- hsa-miR-27b-3p
- hsa-miR-10b-5p
- hsa-miR-19b-3p
- hsa-miR-1301-3p
- hsa-miR-449a
